Compound: BDBM50444062
Species: Homo sapiens
Database: Probes & Drugs

Targets (5):
- AXL (AXL receptor tyrosine kinase): biochemical pActivity 5.89
- TYRO3 (TYRO3 protein tyrosine kinase): biochemical pActivity 5.98
- FLT3 (fms related receptor tyrosine kinase 3): biochemical pActivity 7.41
- GAS6 (growth arrest specific 6): biochemical pActivity 6.42
- MERTK (MER proto-oncogene, tyrosine kinase): biochemical pActivity 7.14
